intracranial hemorrhage
Mus musculus, Mouse Genome Informatics, Mammalian Phenotype annotations of single-gene genotypes

bleeding within the skull, including hemorrhage into the brain and within the cranial epidural, subdural, and subarachnoid spaces

Identifier: MP:0001915
Synonyms: intracranial bleeding; intracranial haemorrhage
Parent terms: is a internal hemorrhage; is a abnormal nervous system physiology
Child terms with annotated genes: intracerebral hemorrhage (42); brainstem hemorrhage (4); subarachnoid hemorrhage (4); subdural hemorrhage (1)

Genes whose perturbation gives this phenotype (67):
- Adgra2 (adhesion G protein-coupled receptor A2): Adgra2<tm1.2Bstc>/Adgra2<tm1.2Bstc> PMID:21421844
- Aggf1 (angiogenic factor with G patch and FHA domains 1): Aggf1<Gt(PT036)Byg>/Aggf1<+> PMID:27522498
- Alkbh1 (alkB homolog 1, histone H2A dioxygenase): Alkbh1<tm1Klng>/Alkbh1<tm1Klng> PMID:21072209
- Alpl (alkaline phosphatase, liver/bone/kidney): Alpl<tm1Jlm>/Alpl<tm1Jlm> PMID:9056646
- Ankrd17 (ankyrin repeat domain 17): Ankrd17<tm1.1Yty>/Ankrd17<tm1.1Yty> PMID:19619540
- C1galt1 (core 1 synthase, glycoprotein-N-acetylgalactosamine 3-beta-galactosyltransferase, 1): C1galt1<tm1Rpmc>/C1galt1<tm1Rpmc> PMID:14745002
- Cbfb (core binding factor beta): Cbfb<tm1Tok>/Cbfb<tm1Tok> PMID:8901586; Cbfb<tm1Spe>/Cbfb<tm1Spe> PMID:8929538; Cbfb<tm1Ppl>/Cbfb<+> PMID:8929537; 1 more
- Ccdc134 (coiled-coil domain containing 134): Ccdc134<tm1.2Jhua>/Ccdc134<tm1.2Jhua> PMID:29115376
- Ccdc85c (coiled-coil domain containing 85C): Ccdc85c<hhy>/Ccdc85c<hhy> PMID:15283996
- Ccm2 (cerebral cavernous malformation 2): Ccm2<Gt(RRG051)Byg>/Ccm2<+> PMID:16465592
- Cep41 (centrosomal protein 41): Cep41<Gt(AW0157)Wtsi>/Cep41<Gt(AW0157)Wtsi> PMID:22246503
- Clec1b (C-type lectin domain family 1, member b): Clec1b<tm1.2Arte>/Clec1b<tm1.2Arte> PMID:22186994
- Col1a1 (collagen, type I, alpha 1): Col1a1<Aga2>/Col1a1<+> PMID:18248096
- Col4a1 (collagen, type IV, alpha 1): Col4a1<tm1.1Ics>/Col4a1<tm1.1Ics> PMID:26260163; Col4a1<tm1.1Ics>/Col4a1<+> PMID:26260163
- Commd9 (COMM domain containing 9): Commd9<Gt(AQ0362)Wtsi>/Commd9<Gt(AQ0362)Wtsi> PMID:26553930
- Crebbp (CREB binding protein): Crebbp<tm1Sis>/Crebbp<tm1Sis> PMID:10906457
- Erg (ETS transcription factor): Erg<tm2Poet>/Erg<tm2Poet> PMID:22932696
- F2 (coagulation factor II): F2<tm1Jes>/F2<tm1Jes> PMID:9636196
- Fbln1 (fibulin 1): Fbln1<tm1Tmpl>/Fbln1<tm1Tmpl> PMID:11564885
- Fbxw7 (F-box and WD-40 domain protein 7): Fbxw7<tm1Kin>/Fbxw7<tm1Kin> PMID:14672936
- Fermt3 (fermitin family member 3): Fermt3<tm1Ref>/Fermt3<tm1Ref> PMID:18278053
- Fli1 (Fli1 proto-oncogene, ETS transcription factor): Fli1<tm1Adh>/Fli1<tm1Adh> PMID:10981960; Fli1<tm2Adh>/Fli1<tm2Adh> PMID:10981960
- Foxc1 (forkhead box C1): Foxc1<tm1Blh>/Foxc1<tm1Blh> PMID:9635428; Foxc1<ch>/Foxc1<ch> PMID:5500588
- Foxc2 (forkhead box C2): Foxc2<tm1Blh>/Foxc2<tm1Blh> PMID:9106663
- G3bp1 (G3BP stress granule assembly factor 1): G3bp1<tm1Tazi>/G3bp1<tm1Tazi> PMID:16166649
- Gldc (glycine decarboxylase): Gldc<Gt(EUCG0001d02)Hmgu>/Gldc<Gt(EUCG0001d02)Hmgu> PMID:25736695
- Glrx3 (glutaredoxin 3): Glrx3<Gt(RRF094)Byg>/Glrx3<Gt(RRF094)Byg> PMID:18929570
- Gne (glucosamine (UDP-N-acetyl)-2-epimerase/N-acetylmannosamine kinase): Gne<em1Lx>/Gne<em1Lx> PMID:38237079
- Grip1 (glutamate receptor interacting protein 1): Grip1<tm1Paw>/Grip1<tm1Paw> PMID:11983858
- Hdac8 (histone deacetylase 8): Hdac8<tm1.2Eno>/Y PMID:19605684; Hdac8<tm1.2Eno>/Hdac8<tm1.2Eno> PMID:19605684; Hdac8<tm1.2Eno>/Hdac8<+> PMID:19605684
- Hspg2 (perlecan (heparan sulfate proteoglycan 2)): Hspg2<tm1Ref>/Hspg2<tm1Ref> PMID:10579729
- Itga7 (integrin alpha 7): Itga7<tm1Burk>/Itga7<tm1Burk> PMID:16003770
- Jag1 (jagged 1): Jag1<tm2.1Grid>/Jag1<tm2.1Grid> PMID:16410827
- Jam3 (junction adhesion molecule 3): Jam3<tm1Rha>/Jam3<tm1Rha> PMID:23029139
- Kdm2b (lysine (K)-specific demethylase 2B): Kdm2b<tm1Nobu>/Kdm2b<tm1Nobu> PMID:21220025
- Kif6 (kinesin family member 6): Kif6<em1Rgray>/Kif6<em1Rgray> PMID:30475797
- Lamc1 (laminin, gamma 1): Lamc1<tm1Umr>/Lamc1<tm1Umr> PMID:12122064
- Lemd2 (LEM domain containing 2): Lemd2<Gt(DD0639)Wtsi>/Lemd2<Gt(DD0639)Wtsi> PMID:25790465
- Ndufs4 (NADH:ubiquinone oxidoreductase core subunit S4): Ndufs4<tm1.1Rpa>/Ndufs4<tm1.1Rpa> PMID:20534480
- Odad3 (outer dynein arm docking complex subunit 3): Odad3<tm1b(EUCOMM)Hmgu>/Odad3<tm1b(EUCOMM)Hmgu> PMID:31383820
- Pcnt (pericentrin (kendrin)): Pcnt<Gt(RRU388)Byg>/Pcnt<Gt(RRU388)Byg> PMID:25220058
- Pdgfrb (platelet derived growth factor receptor, beta polypeptide): Pdgfrb<tm10Sor>/Pdgfrb<tm10Sor> PMID:14624252
- Plod3 (procollagen-lysine, 2-oxoglutarate 5-dioxygenase 3): Plod3<tm2Rmyl>/Plod3<tm2Rmyl> PMID:16467571
- Pnpla6 (patatin-like phospholipase domain containing 6): Pnpla6<tm1Mos>/Pnpla6<tm1Mos> PMID:14749382
- Por (cytochrome p450 oxidoreductase): Por<tm1Cbk>/Por<tm1Cbk> PMID:11742006
- Proc (protein C): Proc<tm1Fjc>/Proc<tm1Fjc> PMID:9788960
- Pros1 (protein S (alpha)): Pros1<tm1.1Ansc>/Pros1<tm1.1Ansc> PMID:19567881; Pros1<tm1.2Grl>/Pros1<tm1.2Grl> PMID:19729839
- Psen1 (presenilin 1): Psen1<tm1Pcw>/Psen1<tm1Pcw> PMID:9153393; Psen1<tm1Shn>/Psen1<tm1Shn> PMID:9160754; Psen1<tm1Shs>/Psen1<tm1Shs> PMID:12391611; 1 more
- Ptpn9 (protein tyrosine phosphatase, non-receptor type 9): Ptpn9<tm1Dny>/Ptpn9<tm1Dny> PMID:16330817
- Runx1 (runt related transcription factor 1): Runx1<tm1Yg>/Runx1<tm2Spe> PMID:17626615
- Sec23a (SEC23 homolog A, COPII coat complex component): Sec23a<Gt(RRE297)Byg>/Sec23a<Gt(RRE297)Byg> PMID:26494538
- Serpinc1 (serine (or cysteine) peptidase inhibitor, clade C (antithrombin), member 1): Serpinc1<tm1Sai>/Serpinc1<tm1Sai> PMID:11018075
- Slc23a2 (solute carrier family 23 (nucleobase transporters), member 2): Slc23a2<tm1Nbm>/Slc23a2<tm1Nbm> PMID:11984597
- Socs7 (suppressor of cytokine signaling 7): Socs7<tm1Wsa>/Socs7<tm1Wsa> PMID:15494444
- Sufu (SUFU negative regulator of hedgehog signaling): Sufu<tm1Aeb>/Sufu<tm1Aeb> PMID:16155214
- Syk (spleen tyrosine kinase): Syk<tm1Tyb>/Syk<tm1Tyb> PMID:22186994
- Tek (TEK receptor tyrosine kinase): Tek<tm1Dmt>/Tek<tm1Dmt> PMID:15899871
- Tfpi (tissue factor pathway inhibitor): Tfpi<tm1Gjb>/Tfpi<tm1Gjb> PMID:9819035
- Tgfb1 (transforming growth factor, beta 1): Tgfb1<tm1Jmu>/Tgfb1<tm1Jmu> PMID:18343643
- Tmsb4x (thymosin, beta 4, X chromosome): Tmsb4x<tm1Prri>/Tmsb4x<tm1Prri> PMID:22723298
- Tnfrsf21 (tumor necrosis factor receptor superfamily, member 21): Tnfrsf21<tm1Vmd>/Tnfrsf21<tm1Vmd> PMID:22340501
- Trp53bp2 (transformation related protein 53 binding protein 2): Trp53bp2<tm1Xlu>/Trp53bp2<tm1Xlu> PMID:27447114
- Trp73 (transformation related protein 73): Trp73<tm1Fmc>/Trp73<tm1Fmc> PMID:10716451
- Tulp3 (TUB like protein 3): Tulp3<tm1Jng>/Tulp3<tm1Jng> PMID:11406614
- Wasf2 (WASP family, member 2): Wasf2<tm1Tta>/Wasf2<tm1Tta> PMID:12879075
- Wnk1 (WNK lysine deficient protein kinase 1): Wnk1<Gt(OST38262)Lex>/Wnk1<Gt(OST38262)Lex> PMID:19644017
- Zfp385a (zinc finger protein 385A): Zfp385a<tm1Ber>/Zfp385a<tm1Ber> PMID:11927637

Further genes annotated to more specific terms (34):
- Birc6 (baculoviral IAP repeat-containing 6)
- Ulk4 (unc-51-like kinase 4)
- Parl (presenilin associated, rhomboid-like)
- Cfh (complement component factor h)
- Cx3cr1 (C-X3-C motif chemokine receptor 1)
- Llgl1 (LLGL1 scribble cell polarity complex component)
- Rhbdf1 (rhomboid 5 homolog 1)
- Cfap54 (cilia and flagella associated protein 54)
- Ybx1 (Y box protein 1)
- Col18a1 (collagen, type XVIII, alpha 1)
- Anxa7 (annexin A7)
- Ssr2 (signal sequence receptor, beta)
- Twsg1 (twisted gastrulation BMP signaling modulator 1)
- Kif27 (kinesin family member 27)
- Cycs (cytochrome c, somatic)
- Plat (plasminogen activator, tissue)
- Msi1 (musashi RNA-binding protein 1)
- Vkorc1 (vitamin K epoxide reductase complex, subunit 1)
- Braf (B-Raf proto-oncogene, serine/threonine kinase)
- Itgb8 (integrin beta 8)
- Mapk7 (mitogen-activated protein kinase 7)
- F3 (coagulation factor III, tissue factor)
- Cog6 (component of oligomeric golgi complex 6)
- Nme5 (NME/NM23 family member 5)
- Usp18 (ubiquitin specific peptidase 18)
- E2f5 (E2F transcription factor 5)
- Ube4b (ubiquitination factor E4B)
- Hsf2 (heat shock factor 2)
- Itgav (integrin alpha V)
- App (amyloid beta precursor protein)
- Rala (Ras like proto-oncogene A)
- Morc2a (microrchidia 2A)
- Apaf1 (apoptotic peptidase activating factor 1)
- Casp9 (caspase 9)
